Transcription factor: LHX1 (LIM homeobox 1)
Species: Homo sapiens
Database: ChEA3 tissue library, liver
Content: genes co-expressed with the factor in samples of this tissue

Co-expressed genes (300):
AC090954.5, RP11-639F1.2, RP11-59O2.1, AF003529.2, AC125238.3, RP3-437C15.1, RP1-52J10.9, ALDH7A1P4, RP11-160N1.11, HNRNPA3P3, RP5-1068H6.1, RP11-397A15.4, RP1-203P18.1, LA16C-360H6.2, RPL6P5, KRT74, CYP4F33P, TEX44, CTC-512J14.1, U82670.9, TRIB2, FATE1, XXBAC-B562F10.12, RP1-159A19.3, MESTP4,
LCE3A, RP11-96L14.8, OR6B1, ABCD1P2, SAMD7, OR13Z2P, AC097533.1, HSPB1P1, MRPL40P1, VN1R91P, CH17-39B16.2, RP11-746P2.3, RPL39P3, RP11-90D4.4, RPL23AP6, RPL35AP, CHRND, AL109927.1, TEKT2, ATP6V1G1P3, MTND1P28, RPS3AP1, DCDC2C, RPS4XP11, CSN2,
HS6ST1, RP11-281O15.7, VTI1BP3, UGGT1, RP13-685P2.7, RP11-467L13.4, KPRP, KCNJ10, PLD2, AC016700.6, RHBG, RPL27AP, GLRXP1, PNMA3, CACNB4, GLUD2, SAGE2P, RANP4, PHYHIPL, RP11-569G9.7, WNT16, RPS7, CYCSP51, RP11-40C6.2, RP11-374M1.9,
DLX1, SAPCD1, GAPDHP22, MEX3A, KRTAP10-2, RP11-17G11.1, TARBP1, DKK1, PLSCR5, COX17P1, OLIG3, IGLVIVOR22-1, SALL4P7, RP11-153M7.1, RP11-1166P10.1, RP11-88H1.1, DCAF12L2, MYCN, AC005251.3, AC138028.1, RPS3AP44, IGFBPL1, OR2C1, RPL18AP3, RP11-846F4.10,
RP11-599J14.2, RBMS1, RP11-583F2.6, RP4-733B9.1, RHOBTB1, AC010468.1, HMGN2P15, HTATSF1, AC019097.7, NPFF, ALLC, RP1-180M12.1, RP11-365D9.1, MRPS18CP6, HNRNPA3P6, RP11-491H9.4, U82671.8, HSPE1P5, PLCG1, KLHL23, AC093166.4, RP11-58H15.3, NPAS4, FZD10, EFCAB8,
CPA5, VMA21, AC005682.6, TIGD4, GPR119, RP3-417G15.1, ST8SIA3, RP11-49C9.2, RP1-138B7.4, AC068134.10, ZNF449, ARHGAP23P1, RPS3AP9, SP5, ZSWIM5, MYH3, ACP1, PELP1, AC005517.3, AC066692.3, RP11-697E2.10, TBXT, RP11-395I6.1, DMRTB1, CPA1,
RP11-462B18.3, FANCG, NT5C3B, LDOC1, VWA5B2, ATP6V1B1, RP11-570J4.1, RP11-475I24.1, RPS4XP23, MSH5, ENPP3, COL6A4P1, THSD7B, ZNRF3, LL0XNC01-16G2.1, SNTG1, AC018641.7, MRPL30, AL590762.7, MRPL3P1, EEF1E1P1, KASH5, CFAP73, AC004692.5, RSL24D1P3,
H4C12, RP11-724O16.1, KCNJ9, BTN2A3P, AC079781.7, ATP6V0CP1, RSL24D1P5, RP11-305M3.2, TBC1D28, RP11-1033H12.3, LRRC45, RP11-100G15.7, RP11-83M16.4, GPR45, TMEM18, RPL14P3, C16orf96, ANKRD66, RP11-231P20.6, RP11-452N17.1, STK36, RBMXP2, RP11-761N21.2, L3MBTL1, EIPR1,
OLA1, RPL27A, NBR1, SULT1C2, CYCSP10, DHX35, RP11-174N3.4, NPIPA2, SYNGR4, RP11-690C23.3, RP11-201K10.3, AC090286.2, CTC-224D3.1, SPDYE19P, ATP5F1CP1, SMOC2, NONO, SAP130, CARM1LP, METAP1D, SMPD4, THEM4, MTND3P9, CCT3, ZNF385C,
MTMR1, MTND4P23, LCE1F, HAUS7, AC017079.3, CETN2, MITD1, GAS2L3, RP11-9G10.1, RP11-598O8.1, AC018638.1, LGR5, RP1-125I3.4, TIGD7, FMNL2, PPM1H, ZBTB12, NAGPA, MEMO1P1, MKS1, RP11-746P2.5, TPT1P13, PMF1, RP11-235G24.2, FANCE,
HMGN2P25, LRRC9, DNAJC12, KHDC4, RP4-655L22.4, STMN1, FAM3B, BTBD10P2, CTD-2270N23.1, VAX2, TSACC, PM20D2, AC002056.3, WDR6, DPP10, SSR2, HMGN1P35, EDDM3A, INSRR, ARHGEF2, ETV4, DLG3, HNRNPH3, AC017079.4, HSDL1,
RP11-1166P10.6, C11orf16, RP11-277B15.1, DYNLT3P2, ZSCAN2, CDC25C, CHD6, FREM1, RP11-428P16.2, KRR1P1, AC007875.2, PAIP1P1, RP5-991C6.2, CSTF2T, KLHL10, CTA-313A17.3, RP11-258C19.4, CLEC18A, ZC3H18, ST6GALNAC4P1, TIMCC, QARS, MCIDAS, GPR3, RP11-60E8.2
